uterus morphogenesis
Caenorhabditis elegans, Gene Ontology annotations

The process in which anatomical structures of the uterus are generated and organized.

Identifier: GO:0061038
Parent terms: is a developmental process involved in reproduction; is a animal organ morphogenesis; part of uterus development
Aspect: biological process
Evidence codes: IMP mutant phenotype

Genes annotated directly (1):
- lim-6 (LIM/homeobox protein lim-6): involved in, IMP PMID:10068647
